# Ankylosing Spondylitides_macrophage_GSE11886

Organism: Homo sapiens
Source: Harmonizome dataset GEO Signatures of Differentially Expressed Genes for Diseases
Set type: disease perturbation
Association: gene-disease associations by differential expression of gene following disease perturbation
Measurement: gene expression by microarray

Increased expression (300):
FLJ11292, CFTR, NDUFS8, RALYL, MCMDC2, OR5J2, TRIM11, MATCAP2, NUP210P1, AQP4, COX7CP1, FRAS1, CCDC87, CEP126, MAGEC3, CORIN, RFX1, FUT8-AS1, NEGR1, CYP4Z1, MECOM, FAM81A, CCN4, RPA1, RUFY1,
UBR4, LOC284930, FLJ38379, GRAPL, CASC2, FBH1, LINC00558, CC2D1B, ADH1B, CLEC10A, TRIM10, SORCS3, ANO3, SCN1B, POU6F2-AS2, WDR45, ZNF568, TLL1, POU5F1P3, GNAL, FGF2, UMODL1, CAPN6, LIFR, STPG1,
SYMPK, NLRP4, CHL1, SLC6A14, EYA1, LRRC28, OTX2, UTF1, TSPAN11, HOXA13, CCN2, UBE2U, DEFB126, ERCC6L2, HPDL, CDC20B, TIMM17B, LCE2B, MEIOC, MTMR10, TM4SF18, SPOCK3, GRID1, KCNE4, NAALAD2,
PRG4, KIF1A, CFAP206, LOC100996342, GABRG2, PRAME, CYP11B1, FOXC2, VASH1, HCN1, KLHL1, FANCC, ASB4, UGT2A3, EDNRA, SLC1A6, SPINK7, GPX5, NKAIN3, MRPS21, NCDN, GPHN, GARIN1B, LOC100506999, SNCAIP,
GSDMB, KCNMB4, KLHL23, FBXL21P, HTR2A, PRMT2, ATP1B4, VSTM2A, ABCC9, THSD7B, PGCKA1, TCF25, ID4, FGF5, OR11A1, TMCO6, ZNF461, TAFA5, TTC12, AMELX, LOC339593, DNAH12, RPL7L1, PTCD1, USP4,
NDUFA10, GPR88, EXOC3, NDST4, PSAP, ABI3BP, LOC100507336, POSTN, DHX30, CDC42BPA, SERTAD4BP, EYS, CDHR3, XKRY, C8orf34, BMERB1, CUX2, C5orf63, UQCC5, MAPT-AS1, LINC00458, NUDCD3, RAB11FIP1, ROR2, PIK3R4,
THADA, TTL, ATP6V1G2, TCAF2, MTTP, C4orf54, LOC283693, LHB, MPC2, LOC100130856, PPEF2, PCGEM1, B9D2, GABRA2, LRRIQ1, CCDC83, KITLG, DENND4B, DPY19L1, SLC7A4, NLGN1, HMGXB3, HOXD3, LOC283731, FSTL4,
CATSPERD, ARHGAP30, SCEL, LOC221272, SELP, HOTAIR, PPP1R9A, CST11, TLK2, VWA3B, COL25A1, SOX2-OT, C4BPA, FRY-AS1, PKD1L2, PLPPR4, TEX47, L2HGDH, TEKTL1, SUSD2, GYPA, CATX-1, CUTA, ITGA9, FLJ33534,
SMURF1, NCAM1, CEACAM5, ZNF397, RAB3C, PRODH, NANS, ZNF287, NECAB1, MCM3AP, TAF11, MSH6, FAM167A-AS1, CELA1, CYP24A1, RHBG, CSN1S1, PAFAH1B1, FAM181A-AS1, PABPC4, TEAD1, LINC00593, CNTN3, OPRK1, HHLA1,
CYP11A1, SSU72L3, SPARCL1, GTF2IRD2, HAR1A, CNTN1, HIRIP3, ATAD3B, SEMA5A, SERPINB13, OCLM, FAT3, COQ9, PCDH8, OSBPL9, PSEN1, PSMC3IP, ACACB, PLAAT1, ADAM2, CACNB2, DBF4B, OR5H1, HEMK1, OSTCP1,
LINC00557, SND1, NTF4, LOC100134040, KRT73, KLHL17, USP6, FBXO42, ARID5A, NFX1, DAZ2, TMEM119, USP11, TP53BP1, NYAP2, SLC25A45, ETFBKMT, DNAJC9, DENND1C, UPK2, RPL5, HLA-DPB2, SLC18A2, TRIM64EP, ANTXRL,
BICD2, ADCY1, NFIB, TSPAN7, KRTAP5-8, ASPN, HSD17B13, ADCYAP1, TPGS2, CA13, HNRNPA1L2, FAM153B, COL4A3, IPO9, MRI1, CHD4, LOC642980, CBLN4, CAMTA2, CALM3, ZSCAN4, PDE8B, MAK, HPYR1, JPH1

Decreased expression (300):
ACSL6, CHRNA1, ST8SIA1, EFCAB13, LAMA3, PCDH20, PKNOX2, PALMD, CCDC171, CCDC144A, LOC157273, OSBPL10, LILRB5, LOC100379224, ZAR1, SSTR2, ZNF608, SSH2, LOXL1-AS1, GDF10, SLCO5A1, MYLK3, KHDC1, ERG, ZNF385D,
LOC100652770, FGF19, CADM2, RETNLB, NSUN7, ADAM22, PTPRN, NHLH2, FOXP2, CELP, DSG2, DRC11, PRDM5, LOC285740, FMN2, DOCK9, NPR3, LINC00567, LRTOMT, THBS2, KCNJ3, EDIL3, RMST, DCAF12L2, HNF4A,
SARNP, ANK1, ANKAR, EMX2OS, GLYAT, PER2, NAP1L4, PBX1, RGSL1, TANC1, SLC22A25, AOC2, SCARA3, EBF4, DPYD, TNRC18, MAP9, PLA2G3, PCDH19, HMGCLL1, SMPDL3B, SLC38A4, DPP6, C3orf52, LOC644135,
HIF3A, ARHGEF12, OR1I1, FSCB, CALD1, RPS11P1, MYH14, ZNF462, DMRTA2, HMHB1, LOC145945, SERTAD4, DLX2, TRIM61, SMC1B, PTGES3, KCNG1, LONRF2, NXPH3, KRT85, BAZ1B, EFCAB6, GRIK2, CDKL2, STC1,
LPAL2, DKFZP547J222, ODAD2, HSPA12A, NPHP3-AS1, NFATC4, LOC148709, TCF24, CSF2, SRD5A2, PI3, COL2A1, HERC6, TSPAN5, STXBP5L, PMP2, GPR50, NHLH1, NRG1, NSD1, ADH6, SHBG, ASTN1, HS3ST5, DLG2,
CLEC3A, FZD4, MARCHF11, TWIST2, ASMTL-AS1, TRAF3IP3, KRTAP9-3, GAMT, LOC339622, LOC400590, RANBP17, MRO, GSX1, MYEOV, SLC4A9, CSMD1, HEPH, LMO7, LOC100996385, TARDBP, SYCP1, BOC, FGF14-AS2, CALCA, SOX6,
MAGEC2, CNTD1, HLA-A, GHRLOS, PLIN5, DESI2, RSBN1L, KRT20, VTCN1, SLC28A1, SLC35G1, SOWAHA, ADAMTS14, PEG10, LOC100129129, WFIKKN1, OR2H1, PPP4R1L, MIR31HG, NOXRED1, SLC13A3, TCL6, CDO1, LOC389895, MYH1,
ACTG2, BCAM, CLTCL1, VPS37D, MORN3, CROCC, DMP1, LPAR4, ZNF732, PPP1R1C, EFR3B, RBM45, ZNF521, ACSS3, PFDN4, REEP2, DYNLT2, B3GAT1-DT, MFGE8, RNASEH2B, PSG6, LRP6, FUT9, G6PC1, FCRL2,
TFAP2B, DSE, MYOZ2, STARD7, GRM3, SLC6A2, ATP1A4, CCN1, LMCD1, ZNF483, PRDM2, GIP, TMSB10, TEK, TUSC3, ARID5B, COL14A1, TBC1D15, LETM1, LCA5, LRRC36, MACROD2, ANGPTL1, SP110, CAMTA1,
RNF152, FGB, ASB5, PRO0471, MRAP, LOC554206, MAGEA3, RSPH1, PCDH9, BEND4, PSG2, HYAL4, F12, CXorf38, LOC100506538, LOC284788, AVIL, RXFP3, RAB27B, RNF180, FCN2, CPA1, SPAG11A, ZNF704, ZNF507,
DOK6, HLF, SLC23A1, MIR214, PDE4D, IL36RN, GUCY1A2, PLPPR5, OLFML2A, SP140, GLI1, C22orf31, PMPCB, ZNF532, PUM1, NETO1, SFT2D3, IGSF1, JRKL, MYNN, AGBL1, KLK2, MIR9-1HG, FST, RAVER2,
NR5A2, DNMT3L, HAUS3, LRRC38, PLAC4, POTED, TAL2, AKAP12, BARX2, H1-4, PLG, KIRREL3, LOC283665, ACOXL, ROPN1, DNAH10, PIF1, OR8G1, LIMD1, CACNG6, ZDHHC11, SLC24A2, LYVE1, RHOV, EYA3

Study: GSE11886
Link: http://www.ncbi.nlm.nih.gov/geo/query/acc.cgi?acc=GSE11886
